# Short 2nd finger

Organism: Homo sapiens
Source: Human Phenotype Ontology gene annotations

Hypoplasia of the second finger, also known as the index finger.

Genes with this phenotype in their diseases (9):
- BMP2 (bone morphogenetic protein 2): brachydactyly type A2 (OMIM:112600)
- BMPR1B (bone morphogenetic protein receptor type 1B): brachydactyly type A2 (OMIM:112600)
- ERF (ETS2 repressor factor): Chitayat syndrome (OMIM:617180, 2/2)
- FIG4 (FIG4 phosphoinositide 5-phosphatase): Yunis-Varon syndrome (OMIM:216340, 1/1)
- GDF5 (growth differentiation factor 5): brachydactyly type A2 (OMIM:112600); symphalangism, proximal, 1B (OMIM:615298); brachydactyly type C (OMIM:113100, very frequent)
- GPC3 (glypican 3): Simpson-Golabi-Behmel syndrome (ORPHA:373, frequent)
- GPC4 (glypican 4): Simpson-Golabi-Behmel syndrome (ORPHA:373, frequent)
- IRX5 (iroquois homeobox 5): craniofacial dysplasia - osteopenia syndrome (OMIM:611174)
- MEIS2 (Meis homeobox 2): cardiac malformation, cleft lip/palate, microcephaly, and digital anomalies (OMIM:600987)

Further genes annotated to more specific terms (10):
COL2A1 HOXA13 HOXD13 INTU KIF15 MYCN RUNX2 SRCAP TBX5 ZRSR2

Identifier: HP:0009536
Synonyms: Hypoplastic index finger phalanges; Hypoplastic/small index finger; Short index finger; Short index finger phalanges; Short index fingers
Parent terms: is a Aplasia/Hypoplasia of the 2nd finger; is a Short finger
Child terms with annotated genes: Short distal phalanx of the 2nd finger (3); Short middle phalanx of the 2nd finger (9); Short proximal phalanx of the 2nd finger (1)
